juvenile absence epilepsy 1
Xenopus laevis, Alliance of Genome Resources disease annotations

A juvenile absence epilepsy that has material basis in heterozygous mutation in EFHC1 on 6p12.2.

Identifier: DOID:0111324
Synonyms: EJA1; JAE1
Parent terms: is a juvenile absence epilepsy
Evidence codes: IEA electronic annotation

Associated genes (1):
- efhc1.L (EF-hand domain (C-terminal) containing 1 L homeolog): implicated via orthology, IEA based on EFHC1 (Hsa)
